# eukaryotic translation initiation factor 2 complex assembly

Organism: Macaca mulatta
Source: Gene Ontology annotations
Aspect: biological process
Evidence codes: IBA biological aspect of ancestor; IEA electronic annotation

The aggregation, arrangement and bonding together of a set of components to form an eukaryotic translation initiation factor 2 complex.

Genes annotated directly (1):
- CDC123 (cell division cycle 123): involved in, IBA; IEA

Identifier: GO:1905143
Synonyms: eIF-2 assembly; eIF-2 formation; eIF2 assembly; eIF2 formation; eukaryotic translation initiation factor 2 complex formation
Parent terms: is a protein-containing complex assembly
